GO term: acyl binding
Species: Schizosaccharomyces pombe
Database: Gene Ontology annotations
Description: Binding to an acyl group, any group formally derived by removal of the hydroxyl group from the acid function of a carboxylic acid.
Identifier: GO:0000035
Parent terms: is a small molecule binding
Aspect: molecular function
Evidence codes: IBA biological aspect of ancestor

Genes annotated directly (1):
- SPOM_SPAC4H3.09 (type II fatty acid synthase subunit): enables, IBA
